Curated gene-disease associations, Comparative Toxicogenomics Database
Organism: Homo sapiens

Bpes With Duane Retraction Syndrome: FOXL2 (PMID 16283882)
Brachial Plexus Neuritis: SEPTIN9 (PMID 17546647)
Brachydactyly: GNAS (PMID 12719376); HDAC4 (PMID 20691407); SMAD4 (PMID 22158539)
Brachydactyly type A1: IHH (OMIM 112500)
Brachydactyly type A2: BMP2 (OMIM 112600); BMPR1B (OMIM 112600); GDF5 (OMIM 112600)
Brachydactyly type C: GDF5 (OMIM 113100)
Brachydactyly with hypertension: PDE3A (PMID 25961942)
Brachydactyly, Type B1: ROR2 (PMID 12815588)
Brachydactyly, Type D: HOXD13 (PMID 24239177)
Brachydactyly, Type E: HDAC4 (PMID 24715439)
Brachydactyly-Syndactyly Syndrome: HOXD13 (PMID 24239177)
Brachyolmia: LTBP3 (PMID 25669657)
Brachyolmia Type 3: TRPV4 (OMIM 113500)
Brain Diseases, Metabolic: ALDH5A1 (PMID 17438226); CPT2 (PMID 21816645)
Brain Injuries, Diffuse: S100B (PMID 30076900)
Branchiootic Syndrome 3: SIX1 (OMIM 608389)
Branchiootic syndrome: EYA1 (OMIM 602588)
Breast Diseases: TP63 (PMID 11462173)
Brittle cornea syndrome 1: ZNF469 (PMID 18452888)
Brody myopathy: ATP2A1 (OMIM 601003)
Bronchial Diseases: NOS2 (PMID 15774269); TACR1 (PMID 15774269); TACR2 (PMID 15774269)
Bronchiectasis: ICAM1 (PMID 17931847); SERPINA1 (PMID 7785020); TNF (PMID 17931847)
Bronchiectasis With Or Without Elevated Sweat Chloride 1: CFTR (OMIM 211400); SCNN1B (OMIM 211400)
Bronchiectasis With Or Without Elevated Sweat Chloride 2: SCNN1A (OMIM 613021)
Bronchiectasis With Or Without Elevated Sweat Chloride 3: SCNN1G (OMIM 613071)
Bronchiolitis Obliterans: IFNG (PMID 16137903)
Bronchitis, Chronic: NPY (PMID 9731035); VEGFA (PMID 19263519)
Bronchopulmonary Dysplasia: IL1B (PMID 16813970); POSTN (PMID 22363622); TXN (PMID 20812253)
Brown-Vialetto-Van Laere syndrome: SLC52A2 (OMIM 614707); SLC52A3 (OMIM 211530)
Brucellosis: NPC1 (PMID 12183525)
Bruck syndrome 1: FKBP10 (OMIM 259450)
Bruck syndrome 2: PLOD2 (OMIM 609220)
Brugada Syndrome 2: GPD1L (OMIM 611777)
Brugada Syndrome 3: CACNA1C (OMIM 611875)
Brugada Syndrome 4: CACNB2 (OMIM 611876)
Brugada Syndrome 5: SCN1B (OMIM 612838)
Brugada Syndrome 6: KCNE3 (OMIM 613119)
Brugada Syndrome 7: SCN3B (OMIM 613120)
Brugada Syndrome 8: HCN4 (OMIM 613123)
Brunner Syndrome: MAOA (PMID 8211186)
